Organism: Caenorhabditis elegans
Source: WormEnrichr library GO Biological Process GeneRIF Predicted zscore
Set type: genes predicted for the term from their co-expression with genes already linked to it

Genes (200):
unc-18, unc-104, sul-2, twk-43, F21D12.3, C26D10.6, unc-103, daf-5, unc-77, madd-4, ZK265.7, cest-19, nrsn-1, sipa-1, jip-1, dmsr-1, lgc-58, lgc-39, kin-1, mec-1, sad-1, kcnl-1, ckr-2, gpr-158, cmk-1,
Y9C2UA.1, F54G2.1, ptl-1, glb-25, ZC581.9, K02F2.5, eat-4, clh-2, apt-9, mig-39, snt-4, nca-2, unc-13, dop-1, unc-79, gpa-7, ida-1, flp-1, lgc-56, fmil-1, T28D6.5, pitp-1, ptp-3, gbb-2, arcp-1,
syd-1, tmc-1, DH11.5, nlp-14, H11E01.3, amt-3, acy-2, olrn-1, egl-21, dop-2, dop-5, unc-9, tax-6, marc-5, Y73F8A.5, cfi-1, sbt-1, glb-24, unc-7, pll-1, C03H5.6, lge-1, C29H12.6, ncx-4, pdfr-1,
nssp-70, abts-3, pde-4, nep-26, plc-1, camt-1, rhgf-1, nrx-1, cpna-5, scd-2, unc-58, slo-2, twk-17, unc-41, tom-1, unc-10, cdka-1, unc-64, qui-1, egl-8, kvs-3, frpr-9, rimb-1, npr-16, aex-3,
rgs-6, unc-80, gpcp-1, sol-1, syg-1, H10E21.5, mfsd-6, mgl-3, dmsr-8, unc-14, flp-9, npr-2, gar-1, F20D6.8, lev-10, cal-4, rpy-1, cab-1, inx-1, pdf-1, F10E7.9, unc-73, tbc-16, twk-2, lim-9,
dgk-1, kcc-2, tag-180, exp-2, W05H12.1, seb-3, lad-2, rab-3, sue-1, mpz-1, K05F1.6, cha-1, Y64G10A.7, tyra-3, ubc-17, lron-5, jnk-1, dgk-5, unc-43, pghm-1, trp-2, rbf-1, daf-37, F32B5.7, F19C6.3,
nep-21, kin-29, bug-1, shk-1, egl-2, ccb-1, egl-19, Y54G2A.26, gbb-1, tpa-1, frm-8, ilcr-1, prhg-1, tbc-8, lin-14, shl-1, trk-1, gar-2, cah-2, VM106R.1, unc-36, lron-14, kcnl-2, slo-1, unc-25,
H01G02.3, nhr-1, glc-3, srsy-2, unc-1, kcnl-3, exc-7, npr-7, npr-18, F28E10.1, ssr-2, clip-1, F57C7.4, jph-1, che-12, nep-11, frm-3, T28D6.4, dgk-3, unc-2, hif-1, dyn-1, pde-1, T12A7.2, K09E4.4

Set: glutamate receptor signaling pathway (GO:0007215)
